Organism: Homo sapiens
Source: Gene Ontology annotations
Aspect: molecular function
Evidence codes: IBA biological aspect of ancestor; IDA direct assay; IEA electronic annotation; IMP mutant phenotype; ISS sequence or structural similarity; NAS non-traceable author statement; TAS traceable author statement

Genes annotated directly (4):
- GBA1: enables, IMP PMID:15916907; IDA PMID:16293621; IDA PMID:19279011; IMP (occurs in neuron) PMID:21700325; 8 more
- GBA2: enables, IDA PMID:17080196; IDA PMID:22659419; IMP PMID:22659419; TAS; 1 more
- GBA3: enables, IDA PMID:26724485; TAS; IEA
- LCT (lactase): enables, ISS (has input beta-D-glucosyl-N-hexadecanoylsphingosine); ISS (has input beta-D-glucosyl-(1<->1')-N-hexadecanoylsphinganine)

Complexes and other annotated entities (1):
- GBA1-SCARB2, lysosomal trafficking complex: enables, NAS PMID:18022370

GO term: glucosylceramidase activity
Catalysis of the reaction: D-glucosyl-N-acylsphingosine + H2O = D-glucose + N-acylsphingosine.
Identifier: GO:0004348
Parent terms: is a glycosylceramidase activity
